3-beta-hydroxysteroid 3-dehydrogenase (NADP+) activity
Danio rerio, Gene Ontology annotations

Catalysis of the reaction: a 3-betahydroxyl sterol + NADP+ = a 3-oxosterol sterol + NADPH + H+.

Identifier: GO:0000253
Synonyms: 3-keto sterol reductase activity; 3-keto-steroid reductase activity
Parent terms: is a steroid dehydrogenase activity, acting on the CH-OH group of donors, NAD or NADP as acceptor
Aspect: molecular function
Evidence codes: IEA electronic annotation

Genes annotated directly (3):
- dhrs11a (dehydrogenase/reductase 11a): enables, IEA
- dhrs11b.1 (dehydrogenase/reductase 11b, tandem duplicate 1): enables, IEA
- dhrs11b.2 (dehydrogenase/reductase 11b, tandem duplicate 2): enables, IEA
